Cardiomyopathy-hypotonia-lactic acidosis syndrome
Homo sapiens, Orphanet rare diseases and associated genes

Cardiomyopathy-hypotonia-lactic acidosis syndrome is characterised by hypertrophic cardiomyopathy, muscular hypotonia and the presence of lactic acidosis at birth. It has been described in two sisters (both of whom died within the first year of life) from a nonconsanguineous Turkish family. The syndrome is caused by a homozygous point mutation in the exon 3A of the SLC25A3 gene encoding a mitochondrial membrane transporter.

Identifier: ORPHA:91130
Parent terms: is a Syndrome associated with hypertrophic cardiomyopathy; is a Mitochondrial substrate carrier disorder

Associated genes (1):
- SLC25A3 (solute carrier family 25 member 3): disease-causing germline mutation(s), PMID:17273968
